Organism: Nakaseomyces glabratus CBS 138
Source: Gene Ontology annotations
Aspect: biological process
Evidence codes: IEA electronic annotation

Genes annotated directly (3):
- CAGL0C01463g: acts upstream of or within, IEA
- CAGL0I04950g: acts upstream of or within, IEA
- CAGL0M13409g: acts upstream of or within, IEA

Further genes annotated to more specific terms (4):
CAGL0B04301g CAGL0H03729g CAGL0F09075g CAGL0F00495g

GO term: TOR signaling
The series of molecular signals mediated by TOR (Target of rapamycin) proteins, members of the phosphoinositide (PI) 3-kinase related kinase (PIKK) family that act as serine/threonine kinases in response to nutrient availability or growth factors.
Identifier: GO:0031929
Synonyms: target of rapamycin signaling pathway; target of rapamycin signalling pathway; TOR signal transduction; TOR signaling pathway; TOR signalling pathway
Parent terms: is a intracellular signal transduction
Child terms with annotated genes: TORC1 signaling (4); TORC2 signaling (1)
